Organism: Mus musculus
Source: Enrichr library Allen Brain Atlas
Set type: genes expressed above or below the brain average in a brain structure
Resource: http://www.brain-map.org/

Up-regulated or higher (301):
Wdfy2, Gpr15, Paqr7, Pheta2, Med1, C4ORF36, Pygm, Cdh16, Lhx1, Glb1, Gkap1, Paqr8, Glyat, Tbpl2, Fbxl17, Setd4, Pfkfb1, Ifna4, Adam30, Nxnl2, Parp10, Scrt2, Rnf111, Sgo1, Col4a6,
Pla2g4f, Gulp1, Mfng, Paqr5, HIST2H2BF, Dynlt5, Cd80, Acap1, Bmp2, Il2ra, Plxdc1, Rhoh, Mapkapk3, Ripor3, Smc2, Lipk, Zfp667, Ttn, C12ORF29, Sema3f, Hcn1, CXORF23, Palld, Nek2, Zfp473,
Znrf4, Ppil4, Itga2, Cbr4, Wnt6, Ly6g6d, Hus1, Kcnmb2, Bfsp1, Heatr5a, Tsga13, Fam120c, Magee2, Ninl, Tmem212, Wdpcp, Sox14, Rpain, Sun3, Megf11, Pvalb, Nup35, PCDHGB3, Ugt2a2, Cip2a,
Tcf7l2, Txndc8, Col18a1, Washc4, Them5, C3ar1, Wdsub1, Kitl, Npb, Rbm27, Osbpl1a, Gas2, Mrc2, Col1a1, Wdfy1, Atpsckmt, Coch, Pdcd2l, Slc37a4, ZNF627, Mmp10, Slc45a4, Ephb1, Thnsl1, C12ORF56,
ZNF226, Ednra, Tspan15, Pik3r3, SLCO1B3, Slc12a3, Pign, Knl1, Crls1, Pramel13, Pax5, Usp18, Ly9, Crygd, Xaf1, KIAA1751, Ap1s2, Mtnr1b, Sstr1, S100a13, Arhgap5, Arsi, Sars2, Nrl, Sema7a,
Tent5d, Clpb, Npr1, Efcab9, Prkag3, Zfp28, Selenbp1, Cyb5r2, Trpv6, Myo1f, Kcnab3, Setx, Upp1, Atp13a5, Dtl, Gata4, Parp12, Pcsk6, Dpt, Shroom4, Csf2ra, Gnat1, Pcdhb5, Sh3bp2, C1ORF185,
Gin1, Mmp20, L3mbtl4, Rnase12, Trit1, Wbp2nl, Slc25a43, Appl2, Tsen15, Ugt2b5, Btnl9, Cyth3, Sema3b, Or4k2, Mgp, Rbm39, KIAA0391, Cst5, Fam151b, Wrn, Asgr2, Or13d1, Cecr2, Krt16, Kcnj1,
Cdk2ap2, Spata22, Map3k6, Fabp4, Tmprss11f, Catsperb, Mad2l1, Lypd6b, Pacsin2, Pf4, Stbd1, Cfap184, Nr0b2, Or51d1, Stk24, Iqcf5, Slc13a2, Asb12, Casp4, Mcf2, ZNF778, Ralgapa2, Lrig3, Cbfb, Tll1,
Gbp2, Rpp25, Or4b1, Spast, Hjurp, Tas2r131, Vsig10l, TRIM6-TRIM34, Commd1, Cd93, Acsbg1, Nphs1, Nek3, Prr16, Rras, Slc6a20b, Map3k15, Nup42, Anxa1, Ctdspl, Rpe65, Bnc2, Cnot6, Nid1, Gldn,
Rgs9bp, Haus6, Otoa, Mmp27, Serpinh1, Apoh, Ccdc125, Zic3, Bmp5, Pram1, C6ORF118, Zdhhc12, Dennd4b, Mmp21, Gpr141, Gbx2, Or8i2, Lrrc19, Polg2, Cbln3, Nid2, Gpr65, Hepacam, Ncf4, Slc6a12,
Cited1, Slc26a11, Pnma3, Timp4, C8ORF76, Kctd19, Wdr44, Casq2, Gpr82, Noxo1, Ccdc17, Pfn4, Slc38a2, Lancl3, Spic, Gpr176, Peds1, Rnase10, Plin5, Rora, Ntn1, Coro6, Ptprm, Vgll1, Dhx35,
Adgrg6, Catsperg2, Nectin4, Nxph2, Adam20, Slc47a1, Col24a1, Ccdc126, Wnt5b, C11ORF94, Lrrc3c, Gng13, C19ORF38, Adamtsl3, Pou4f3, Fam3b, Pdcl2, Has3, Abraxas1, Edn2, Ttll10, Ank1, Spint1, Cep170, Cd209b,
Ankrd44

Down-regulated or lower (300):
Abhd12b, Acmsd, Actn4, Adam11, Adamts18, Adamts6, Adgrg4, Adora3, Agpat2, Prg3, Akr1b1, Akr1b10, Alkbh8, Arf6, Arhgef16, Arl4a, Arl6, Arnt2, Arpc1a, Arpc2, Arpc5, Atp11b, Rad54l, Axin2, Azin1,
B3galnt1, B3gnt7, Bbs7, Bcl2l12, Bcl2l2, Bhlha15, Bpifb1, Brd3, Brip1, C10ORF62, C12ORF10, C17ORF80, C19ORF43, C19ORF47, C1ORF35, C1ORF85, C20ORF173, C22ORF23, C2ORF88, C5ORF30, Cacnb1, Cacng4, Castor1, Ccdc117, Ccdc134,
Ccdc54, Ccl1, Cd5l, Cdc20, Cetn3, Cfap68, Cmpk1, Cnot1, Cnot6l, Cnot8, Cntn1, Col25a1, Col2a1, Coq10b, Coq8b, Crh, Crim1, Ctnnd1, Cxcr4, Cyb5b, Cyp1a1, Dcdc2a, Dcxr, Ddx3y, Depdc7,
Dhx30, Dlgap3, Dlgap5, Dnaja4, Dph3, Ebpl, Eefsec, Efl1, Egr4, Eif2s1, Eif4ebp3, Elof1, Emilin2, Enox1, Entrep1, Epcam, Eppin, Erap1, Exoc7, Ezh1, Fabp3, Fabp5, Fah, Fam53a, Fank1,
Fbxl19, Fbxo42, Fcf1, Fgd2, Fgf3, Fhad1, Fmo1, Fras1, Fxyd1, Gabrg3, Gas2l1, Gast, Gemin5, Get4, Ghrl, Gimap8, Grhl1, Gstm1, Gsx2, Gtf2a1, Gtf3c5, Hacd4, Hars2, Haus1, Hdac6,
Heatr1, Hlx, Homer2, Hrh1, Hsf2, Il6ra, Ilkap, Insl6, Ip6k2, Ipo13, ISY1-RAB43, Jmjd8, Jpt1, Kcne4, Klhl15, Klhl21, Kmt5c, Kprp, Krt17, Krt84, Lag3, Larp1, Lgals12, Lin9, Lmo7,
LOC101929327, LOC102288414, Lrrc55, Lrrc8a, Lrrc8d, Mab21l2, Maco1, Mageb1, Marcksl1, Mb, Mcm4, Mcts1, Mnx1, Mr1, Mrm2, Mrps23, Mrps31, Mms19, Mthfr, Mtif2, Mtx2, Mxd3, Myl6b, Nab2, Nagk,
Nanog, Nans, Nck2, Nectin3, Neurl2, Nipsnap3a, Nme3, Nmt2, Nos2, Nucb2, Numbl, Obscn, Or4q3, Ormdl3, Osgin1, Otor, Paics, Palb2, Pard3, Pcdh20, Peli1, Pgpep1l, Phf21b, Pkd1l2, Pkn2,
Plac8, Plin1, Pnpla2, Poc1a, Poc1b, Ppfia2, Ppil1, Ppm1m, Prpf40b, Prrc2b, Psapl1, Ptchd1, Pts, Ralgps2, Rc3h1, Rcl1, REG1A, Rfc3, Rgs4, Rin2, Riok1, Riox2, Rmnd5b, Rnf121, Rpap3,
Rpl18a, Scn10a, Sdk2, Sec16a, Sec63, Sft2d2, Sh3kbp1, Sh3rf3, Shisa2, Shmt1, Sidt1, Slc25a32, Slc25a35, Slc26a2, Slc35b3, Slc75a1, Lat2, Smtnl2, Snx10, Socs3, Spata24, Spcs2, Srbd1, Ssr4, Stom,
SULT1C3, Surf4, Tarm1, Tars1, Tbck, Tead4, Terf2, Thap2, Thrb, Tipin, Tll2, Tlr1, Tm7sf2, Tmem209, Tmem237, Tnfrsf8, Tnn, Tram2, Trpc5, Tsen34, Tssk4, Ttc12, TTC30A, Ttl, Twist2,
Txndc11, Ufsp1, Utp25, Vma22, Vps11, Vps4a, Vps54, Vwa5a, Wdr27, Wdr47, Wdr74, Wdr86, Wnt16, Wrnip1, Xirp2, Xpc, Xrra1, Yap1, Ybx1, Zcchc9, Zdhhc5, Zfp3, Zfp879, Zhx1, Zxdc

Set: intermediate stratum of m2ADL
